Organism: Homo sapiens
Source: miEAA, miRPathDB GO Biological process mature

microRNAs (3):
- hsa-miR-192-5p
- hsa-miR-215-5p
- hsa-miR-221-3p

microRNA set: kinetochore assembly
